# Positive Regulation of Cell Migration (GO:0030335)

Organism: Homo sapiens
Source: Enrichr library GO Biological Process 2026
Set type: genes annotated to a Gene Ontology biological process
Resource: http://www.geneontology.org/

Genes (349):
LGR6, PINK1, SCARB1, ZNF703, GLIPR2, SHTN1, CEACAM6, XCL2, PODXL, TEK, FGF10, SEMA5A, F7, SMOC2, ADAM17, PLCG1, ACVR1B, GPNMB, CCL1, MYO1C, TIAM1, CGA, FAM107A, CCL18, TWIST2,
EPHA2, SEMA3C, PRKCA, FSHB, CCL19, EPHA4, ANXA3, CARMIL1, MMP7, CCL24, CCL26, DOCK5, ARHGEF7, RUFY3, SPAG9, RTN4, PDCD6, RHOD, PECAM1, IGF1, ARHGEF2, ITGB3, BSG, ZNF609, BMP2,
SYNPO2, GPLD1, PLCG2, GFUS, PAK1, CIB1, SUN2, HDAC6, ITGA6, PTPRC, CDH13, CLDN3, F2RL1, PDGFA, MDK, LRRC15, CARMIL2, MYADM, DMTN, ITGB1BP1, HSPA8, SYDE1, ACTG1, MYOC, MADCAM1,
CASP8, ANGPT1, TGFB2, CLASP2, NRP1, EMC10, FAM110C, AKT1, FGR, STAT3, INSR, GLI1, RNF7, FBXO5, SEMA3G, IFNG, ROR2, CDC42, SEMA4A, S100A11, TNFRSF18, GPI, CCL4, DAB2, GCNT2,
SEMA4D, DOCK1, APC, VIL1, NTRK3, WASHC1, AAMP, DAAM2, TGFBR1, SEMA3E, F3, ROCK2, FN1, CCR1, EGF, PTK2B, ARHGEF39, MTOR, INS, RRAS, CCL22, CCN1, ACTN4, CCL3L1, PRKD1,
PDGFRA, EGFR, EPHA1, CDH5, SACK1H, CXCL16, SMO, PDGFRB, CCL11, IL1B, PRKCE, LAMB1, HGF, AGT, ACVR1, ATM, RIPOR1, CCL5, CEMIP, CCL14, C1QBP, FOXC2, NUMB, FOXP1, SEMA6A,
NRP2, DRD1, SEMA4C, KIF20B, CCL2, IGF1R, GATA3, RAB25, HTN1, CASS4, AGO2, FBLN1, SEMA4F, SEMA3A, CCN4, CSF1, PIK3CB, RAC1, BCAS3, CLDN1, RACK1, MYLK, PIK3CD, CCL21, SEMA4G,
BMPR2, PPP3CA, SOX9, PLET1, ZP3, ZNF580, ADRA2A, MAZ, PDGFD, CUL5, SYNE2, COL1A1, MGAT5, PDGFC, FAM89B, CCL15, MIEN1, ENPP2, ITGB1, LEF1, CCL7, CCL13, WNT5B, DAB2IP, HSPA5,
SOD2, SPHK1, DDRGK1, TRADD, SNAI1, ZC3H12A, PDGFB, PROX1, ELP5, CCL3, CBLL1, ADAM9, NIPBL, NCKAP1L, ATOH8, LAMC2, HBEGF, EZH2, HIF1A, HRAS, SEMA6D, ABL1, ITGAX, GRN, SRGAP2C,
RIN2, AIF1, CALR, F2R, SASH1, CRIPTO, HAS2, VEGFA, FERMT1, SPARC, HPSE, RHOB, NTF3, PDPN, ADAM10, BCAR1, RHOC, PTK2, EDN1, TMEM201, RET, NOTCH1, RAPGEF2, CEP43, SRC,
KDR, XCL1, CREB3, SEMA7A, SDCBP, PLAU, ANGPT4, MAP4K4, PPM1F, PIK3CG, RICTOR, SEMA3F, FGF1, WNT5A, TNFSF18, TJP1, CXCL12, PRKD2, FZD4, SEMA3D, CXCR4, ZNF268, CCL8, ELP3, PLAA,
CTSH, CLEC7A, CAV1, KIT, TMSB15B, MIA3, AKT2, VTN, FLT1, SEMA3B, CLDN4, PTP4A1, FLT4, TCAF2, F10, SMURF2, CPNE3, CRKL, NSMF, VSIR, CX3CL1, FERMT2, PFN1, RREB1, IL4,
TRIM32, TRIP6, THBS1, GRB7, INSL3, CCL4L1, SEMA4B, CCAR1, RAB40B, FGF2, TWIST1, PDCD10, UBE2I, PIK3R3, XBP1, ZNF304, SEMA6C, CCR2, CD151, IGSF8, STX4, RAB11A, ETS1, CLASP1, FER,
FUT1, RAP2A, CAPN7, SH3RF2, ANGPTL3, SPRY2, NEDD9, GPER1, ELP6, SEMA5B, SMIM22, DDR2, FERMT3, TGFB1, CSF1R, CCL23, CCL25, SNAI2, CCL16, MMP14, EPHB2, APELA, SEMA6B, PLPP3
